T-helper 1 cell activation
Macaca mulatta, Gene Ontology annotations

The change in morphology and behavior of a T-helper 1 cell resulting from exposure to a mitogen, cytokine, chemokine, cellular ligand, or an antigen for which it is specific.

Identifier: GO:0035711
Synonyms: Th1 cell activation
Parent terms: is a CD4-positive, alpha-beta T cell activation
Aspect: biological process
Evidence codes: IEA electronic annotation

Genes annotated directly (1):
- AP3B1 (adaptor related protein complex 3 subunit beta 1): involved in, IEA
